PPP2R5C (Homo sapiens): relations recorded in MSigDB transcription factor motif sets

PPP2R5C has its expression controlled by ATF1; ATF3; ETS2; GATA4; HNF1A; HSF1; IRF8; LEF1; LMO2; MAF; MEIS1; PAX2; POU2F1; REPIN1; SPZ1; STAT1; STAT2; STAT6; TCF4; TFCP2; YY1.